# Lissencephaly syndrome type 1

Organism: Homo sapiens
Source: Enrichr library Rare Diseases AutoRIF ARCHS4 Predictions
Set type: genes associated with a disease
Resource: https://amp.pharm.mssm.edu/geneshot/

Genes (200):
NSD2, NCAM1, MAPK8IP1, SCD5, PTPRD, CLASP2, TCAF1, KIDINS220, ADGRB2, NYAP1, PGAP1, ARHGEF12, ADGRL1, B4GALNT4, NDRG4, DCHS1, STOX2, ZNF704, RAB6B, PNMA8A, ATCAY, SEZ6L2, TNPO2, NSG2, CTNNA2,
ITSN1, MAPT, KIAA1549L, CSRNP3, DNAAF9, GDI1, DLG5, SCN3B, ADCY1, DIP2C, MAP4K4, APLP1, MAP2, AGAP1, SCAMP5, ABI2, SCRN1, KALRN, NAV1, TUBB2A, PREPL, UCHL1, RUFY3, PRRC2B, AKAP6,
CAMSAP2, RTN4, DPYSL4, NEO1, BRSK2, ENC1, PNMA2, MEGF8, FAM131B, ELAVL3, BSN, POU3F3, TTLL7, NRCAM, CLIP3, ENO2, CADM4, ARHGAP33, NDFIP1, CORO2B, CTIF, DCLK2, CELSR2, DST, SPTBN2,
GNAS, ARHGAP35, PODXL2, ANK2, NLGN2, STMN2, XPR1, KIF5C, CRMP1, ARHGAP21, TNKS, DPYSL3, DYNC1H1, HIPK2, APP, PTPRS, EPB41L1, GSK3B, DOCK3, KIF1A, AFF4, DTNA, SHC3, CACNG7, PCBP4,
L1CAM, MTCL1, FAM171A2, KCNQ2, RP3-403A15.5, PAK3, KIF1B, MAGED4B, DYNC1LI2, C14orf132, TEAD1, GNAO1, SLC22A17, SEPTIN3, SYT1, HECTD4, TUBB3, NRXN1, DCTN1, CELSR3, PSD3, BRSK1, TRIM2, TENM3, NFASC,
MEIS3, MAP1A, ARNT2, YWHAG, NMNAT2, PPFIA2, USP22, SMARCA4, B3GAT1, NACAD, MTCL2, CDK5R1, ST8SIA2, ROBO1, CEP170, APBB1, CDC42BPB, SPTAN1, AKT3, TANC2, SPTBN1, MAP6, KIF21A, ATP9A, MAP1B,
TUBB2B, MYH10, AFDN, BMERB1, TTC3, LLGL1, ZFTA, ABAT, RIMS3, STXBP1, PLXNA4, DPYSL5, DBN1, FAM171A1, CTNND2, CELF3, MAP4, APC2, ZIC1, PAFAH1B1, PLXNA1, FAM168A, KLC1, RBFOX2, DCLK1,
DENND5B, SRCIN1, FXYD6, SYT11, ZFYVE9, AFAP1, ADGRL3, SV2A, GAP43, KIF3C, SPAG9, MPDZ, NCKAP1, SNAP91, SBK1, CSNK1E, MARCKSL1, FAM219A, TMOD2, KIAA1549, GPRIN1, AP2B1, LONRF2, TENM4, INA
